Organism: Homo sapiens
Source: miEAA, GO Annotations indirect mature

microRNAs (64):
hsa-let-7c-5p, hsa-miR-1-3p, hsa-miR-106a-5p, hsa-miR-107, hsa-miR-10b-3p, hsa-miR-1237-3p, hsa-miR-1248, hsa-miR-1271-5p, hsa-miR-130b-5p, hsa-miR-146a-5p, hsa-miR-155-5p, hsa-miR-15a-5p, hsa-miR-15b-5p, hsa-miR-16-5p, hsa-miR-17-5p, hsa-miR-181a-5p, hsa-miR-181c-5p, hsa-miR-182-5p, hsa-miR-183-5p, hsa-miR-191-5p, hsa-miR-195-5p, hsa-miR-196a-5p, hsa-miR-205-5p, hsa-miR-210-5p, hsa-miR-23b-3p,
hsa-miR-25-3p, hsa-miR-27b-3p, hsa-miR-29b-1-5p, hsa-miR-29b-3p, hsa-miR-3124-3p, hsa-miR-3127-3p, hsa-miR-326, hsa-miR-342-3p, hsa-miR-34a-5p, hsa-miR-377-3p, hsa-miR-3942-3p, hsa-miR-424-5p, hsa-miR-4274, hsa-miR-4639-3p, hsa-miR-4749-3p, hsa-miR-4753-3p, hsa-miR-497-5p, hsa-miR-501-3p, hsa-miR-502-3p, hsa-miR-5100, hsa-miR-515-5p, hsa-miR-519d-5p, hsa-miR-519e-5p, hsa-miR-543, hsa-miR-5589-3p,
hsa-miR-5695, hsa-miR-6756-3p, hsa-miR-6794-3p, hsa-miR-6817-3p, hsa-miR-6838-5p, hsa-miR-6868-3p, hsa-miR-6873-3p, hsa-miR-7110-3p, hsa-miR-744-5p, hsa-miR-8485, hsa-miR-9-3p, hsa-miR-9-5p, hsa-miR-92a-3p, hsa-miR-96-5p

microRNA set: regulation of osteoclast development (GO:2001204)
